Gene set: SWI/SNF BRM/BAF in Chromatin Remodeling
Species: Homo sapiens
Database: Enrichr library Elsevier Pathway Collection
Set type: genes taking part in a curated pathway
Resource: http://www.transgene.ru/disease-pathways/

Genes (14):
- NR3C1 (nuclear receptor subfamily 3 group C member 1)
- ACTL6B (actin like 6B)
- SMARCE1 (SWI/SNF related BAF chromatin remodeling complex subunit E1)
- ARID1A (AT-rich interaction domain 1A)
- SMARCA2 (SWI/SNF related BAF chromatin remodeling complex subunit ATPase 2)
- SMARCC1 (SWI/SNF related BAF chromatin remodeling complex subunit C1)
- SMARCB1 (SWI/SNF related BAF chromatin remodeling complex subunit B1)
- SMARCD2 (SWI/SNF related BAF chromatin remodeling complex subunit D2)
- NFIB (nuclear factor I B)
- SMARCC2 (SWI/SNF related BAF chromatin remodeling complex subunit C2)
- SMARCD3 (SWI/SNF related BAF chromatin remodeling complex subunit D3)
- SMARCD1 (SWI/SNF related BAF chromatin remodeling complex subunit D1)
- ACTB (actin beta)
- HAT1 (histone acetyltransferase 1)
